U3 snoRNA binding
Drosophila melanogaster, Gene Ontology annotations

Binding to a U3 small nucleolar RNA.

Identifier: GO:0034511
Parent terms: is a snoRNA binding
Aspect: molecular function
Evidence codes: IBA biological aspect of ancestor; IDA direct assay; IEA electronic annotation

Genes annotated directly (5):
- Rrp5 (Ribosomal RNA Processing 5): enables, IBA
- CG1671 (uncharacterized protein): enables, IBA
- CG3735 (uncharacterized protein): enables, IEA; IBA
- U3-55K (U3 small nuclear riboprotein factor 55K): enables, IDA PMID:19285445; IEA; IBA
- CG7246 (uncharacterized protein): enables, IBA
